Organism: Homo sapiens
Source: Enrichr library GO Biological Process 2026
Set type: genes annotated to a Gene Ontology biological process
Resource: http://www.geneontology.org/

Genes (12):
TARM1, CD274, XCL1, VSIR, TWSG1, LGALS9, LGALS9B, CBFB, LGALS9C, RUNX3, RUNX1, HMGB1

Set: Negative Regulation of CD4-positive, Alpha-Beta T Cell Activation (GO:2000515)
